# Elevated expression in Sarcoma (cell line group)

Organism: Homo sapiens
Source: Human Protein Atlas

Genes (276):
- AARD: (cancer enhanced, 22.8 nTPM)
- ABI3BP: (cancer enhanced, 43.0 nTPM)
- AC132217.2: (cancer enriched, 1.9 nTPM)
- ACTA1: (cancer enhanced, 2.8 nTPM)
- ACTC1: (cancer enriched, 254.4 nTPM)
- ACTN2: (group enriched, 1.7 nTPM)
- ADAMTS5: (cancer enhanced, 6.8 nTPM)
- ADAMTSL1: (cancer enhanced, 18.9 nTPM)
- ADGRF5: (cancer enhanced, 6.2 nTPM)
- ADGRL3 (adhesion G protein-coupled receptor L3): (cancer enhanced, 8.0 nTPM)
- ADGRL4: (cancer enhanced, 12.2 nTPM)
- AGTR2: (cancer enriched, 1.6 nTPM)
- AK5: (cancer enhanced, 52.8 nTPM)
- ALDH1A1: (cancer enhanced, 855.7 nTPM)
- ALPK3: (cancer enhanced, 9.6 nTPM)
- ANKRD30B (ankyrin repeat domain 30B): (group enriched, 5.0 nTPM)
- ARHGEF15: (cancer enriched, 1.3 nTPM)
- ARMCX1: (cancer enhanced, 28.9 nTPM)
- ASB5: (group enriched, 23.3 nTPM)
- ASXL3: (cancer enhanced, 1.5 nTPM)
- ATP1A2: (cancer enhanced, 2.5 nTPM)
- C10orf71: (group enriched, 1.5 nTPM)
- C1orf105 (chromosome 1 open reading frame 105): (cancer enhanced, 11.6 nTPM)
- C1QTNF2: (cancer enhanced, 7.0 nTPM)
- C1QTNF5: (cancer enhanced, 4.1 nTPM)
- CA3: (group enriched, 6.5 nTPM)
- CACNA2D4: (group enriched, 2.9 nTPM)
- CADM2: (cancer enhanced, 8.5 nTPM)
- CALCRL: (cancer enhanced, 23.1 nTPM)
- CAMK1G: (group enriched, 2.3 nTPM)
- CASQ2: (cancer enhanced, 2.6 nTPM)
- CASS4: (group enriched, 2.2 nTPM)
- CAV3: (cancer enriched, 13.9 nTPM)
- CBLN2 (cerebellin 2 precursor): (cancer enhanced, 13.5 nTPM)
- CCDC141: (cancer enhanced, 2.3 nTPM)
- CCDC178 (coiled-coil domain containing 178): (cancer enhanced, 2.5 nTPM)
- CCDC184: (group enriched, 2.3 nTPM)
- CCDC195 (coiled-coil domain containing 195): (group enriched, 3.9 nTPM)
- CCN5 (cellular communication network factor 5): (group enriched, 34.3 nTPM)
- CD248: (group enriched, 67.1 nTPM)
- CD34: (group enriched, 87.6 nTPM)
- CDH15: (cancer enriched, 32.4 nTPM)
- CDH19: (group enriched, 4.8 nTPM)
- CDH7: (cancer enhanced, 3.3 nTPM)
- CFHR1 (complement factor H related 1): (cancer enhanced, 3.3 nTPM)
- CHRNA1: (cancer enriched, 107.0 nTPM)
- CHRND: (cancer enriched, 23.7 nTPM)
- CHRNG: (cancer enriched, 7.1 nTPM)
- CKM: (cancer enhanced, 5.6 nTPM)
- CLEC3B: (cancer enhanced, 16.1 nTPM)
- COL14A1: (group enriched, 48.6 nTPM)
- COL15A1: (cancer enhanced, 13.8 nTPM)
- COL19A1: (cancer enhanced, 3.9 nTPM)
- COL1A2: (cancer enhanced, 742.4 nTPM)
- COL3A1: (cancer enhanced, 607.6 nTPM)
- COL5A3: (cancer enhanced, 8.1 nTPM)
- COL6A3 (collagen type VI alpha 3 chain): (cancer enhanced, 220.8 nTPM)
- COL9A1 (collagen type IX alpha 1 chain): (group enriched, 2.1 nTPM)
- COX6A2: (group enriched, 1.0 nTPM)
- CPA1: (cancer enhanced, 1.2 nTPM)
- CPA5: (cancer enriched, 27.2 nTPM)
- CRB1: (group enriched, 4.6 nTPM)
- CSF3 (colony stimulating factor 3): (cancer enhanced, 52.0 nTPM)
- CSRP3 (cysteine and glycine rich protein 3): (cancer enhanced, 1.3 nTPM)
- CT45A9: (cancer enhanced, 1.4 nTPM)
- CT47A12: (cancer enhanced, 1.5 nTPM)
- CT55: (cancer enhanced, 3.7 nTPM)
- CXorf49: (cancer enhanced, 1.2 nTPM)
- CYTL1: (cancer enhanced, 45.1 nTPM)
- DBX1: (group enriched, 12.3 nTPM)
- DDIT4L: (cancer enhanced, 8.1 nTPM)
- DES: (cancer enriched, 73.7 nTPM)
- DHRS2: (cancer enhanced, 227.3 nTPM)
- DMRTA2: (cancer enhanced, 5.4 nTPM)
- DRGX: (group enriched, 2.7 nTPM)
- DUSP13B: (cancer enhanced, 3.6 nTPM)
- EBF2: (cancer enriched, 21.9 nTPM)
- ELFN1: (cancer enhanced, 14.1 nTPM)
- ELN: (group enriched, 187.5 nTPM)
- ENSG00000285471: (cancer enriched, 14.7 nTPM)
- ENSG00000289763: (cancer enhanced, 1.6 nTPM)
- EPHA5 (EPH receptor A5): (cancer enhanced, 21.2 nTPM)
- EPHA7: (cancer enhanced, 26.4 nTPM)
- EPYC: (group enriched, 10.8 nTPM)
- ERVW-1 (endogenous retrovirus group W member 1, envelope): (group enriched, 24.7 nTPM)
- ESM1 (endothelial cell specific molecule 1): (cancer enhanced, 47.6 nTPM)
- FAM171B: (cancer enhanced, 39.8 nTPM)
- FAM180A: (cancer enhanced, 21.6 nTPM)
- FAM9A: (cancer enhanced, 1.1 nTPM)
- FBN2: (cancer enhanced, 46.8 nTPM)
- FGD5: (cancer enhanced, 6.2 nTPM)
- FGF10: (group enriched, 1.4 nTPM)
- FGF16: (cancer enriched, 1.4 nTPM)
- FGF7: (cancer enhanced, 11.7 nTPM)
- FGF8: (cancer enriched, 14.3 nTPM)
- FNDC5: (group enriched, 36.8 nTPM)
- FOLR3: (cancer enhanced, 5.6 nTPM)
- FOXC2: (cancer enhanced, 16.3 nTPM)
- FOXO6: (cancer enhanced, 1.5 nTPM)
- FSTL5: (cancer enhanced, 23.3 nTPM)
- GALNT16: (cancer enhanced, 8.5 nTPM)
- GAS1 (growth arrest specific 1): (cancer enhanced, 24.3 nTPM)
- GDF6: (group enriched, 11.2 nTPM)
- GJD2: (group enriched, 1.3 nTPM)
- GLI1: (group enriched, 12.5 nTPM)
- GPR4: (group enriched, 4.3 nTPM)
- GREM1: (cancer enhanced, 31.2 nTPM)
- HEYL: (cancer enhanced, 13.8 nTPM)
- HJV: (cancer enhanced, 1.1 nTPM)
- HMCN2 (hemicentin 2): (cancer enhanced, 3.1 nTPM)
- HRC: (group enriched, 5.7 nTPM)
- HSPB2: (cancer enhanced, 11.7 nTPM)
- IGF2: (cancer enhanced, 625.3 nTPM)
- IL13RA2: (cancer enhanced, 84.5 nTPM)
- IL1B: (cancer enhanced, 319.5 nTPM)
- IL1RAPL2: (cancer enhanced, 1.0 nTPM)
- IL33 (interleukin 33): (group enriched, 26.2 nTPM)
- INS-IGF2: (group enriched, 1.3 nTPM)
- IP6K3: (cancer enhanced, 3.8 nTPM)
- IZUMO3: (cancer enriched, 5.6 nTPM)
- KCNC2: (cancer enhanced, 1.0 nTPM)
- KCNJ16: (cancer enhanced, 16.6 nTPM)
- KCNJ6: (cancer enhanced, 2.1 nTPM)
- KERA (keratocan): (cancer enhanced, 13.0 nTPM)
- KIAA1755: (group enriched, 12.2 nTPM)
- KLHL41: (cancer enriched, 16.3 nTPM)
- KRT79: (cancer enhanced, 2.0 nTPM)
- KRTAP1-5: (cancer enhanced, 3.2 nTPM)
- LIM2: (cancer enriched, 1.5 nTPM)
- LRFN5: (cancer enhanced, 3.2 nTPM)
- LRRC10B: (cancer enhanced, 3.6 nTPM)
- LRRC17: (cancer enhanced, 69.5 nTPM)
- LRRC32: (group enriched, 8.6 nTPM)
- LRRN4CL: (cancer enhanced, 2.8 nTPM)
- LRRTM3: (cancer enhanced, 1.4 nTPM)
- LRTM2 (leucine rich repeat transmembrane protein 2): (cancer enriched, 4.3 nTPM)
- MAGEA9: (cancer enhanced, 4.2 nTPM)
- MAGEL2: (cancer enhanced, 1.2 nTPM)
- MAMSTR: (group enriched, 21.8 nTPM)
- MAP3K7CL: (cancer enhanced, 37.8 nTPM)
- MCC: (cancer enhanced, 43.9 nTPM)
- MEDAG: (group enriched, 15.9 nTPM)
- MEGF10: (group enriched, 10.0 nTPM)
- MEOX1: (group enriched, 5.1 nTPM)
- MMP1: (cancer enhanced, 912.7 nTPM)
- MMP10 (matrix metallopeptidase 10): (group enriched, 41.0 nTPM)
- MMP23B: (cancer enhanced, 2.5 nTPM)
- MMP3 (matrix metallopeptidase 3): (group enriched, 120.5 nTPM)
- MPP4: (cancer enhanced, 8.8 nTPM)
- MSTN: (cancer enriched, 18.2 nTPM)
- MUSK: (cancer enriched, 4.4 nTPM)
- MUSTN1: (cancer enriched, 13.6 nTPM)
- MYBPH: (cancer enhanced, 14.5 nTPM)
- MYBPHL: (cancer enriched, 4.6 nTPM)
- MYF5: (cancer enriched, 4.0 nTPM)
- MYF6: (cancer enhanced, 1.8 nTPM)
- MYH3 (myosin heavy chain 3): (cancer enriched, 21.8 nTPM)
- MYL1: (cancer enriched, 37.9 nTPM)
- MYL11: (cancer enriched, 57.6 nTPM)
- MYL4: (group enriched, 44.7 nTPM)
- MYMK: (cancer enriched, 7.9 nTPM)
- MYMX: (cancer enhanced, 14.5 nTPM)
- MYO18B: (cancer enhanced, 6.8 nTPM)
- MYOD1: (cancer enriched, 76.1 nTPM)
- MYOG: (cancer enriched, 51.8 nTPM)
- MYOT: (cancer enriched, 13.3 nTPM)
- MYOZ2: (cancer enhanced, 3.3 nTPM)
- NDST4: (cancer enhanced, 2.4 nTPM)
- NEB (nebulin): (cancer enhanced, 9.6 nTPM)
- NGFR: (cancer enhanced, 69.2 nTPM)
- NKX2-5: (cancer enhanced, 23.1 nTPM)
- NKX2-6 (NK2 homeobox 6): (group enriched, 2.9 nTPM)
- NOS1: (cancer enhanced, 4.2 nTPM)
- NTM: (cancer enhanced, 22.1 nTPM)
- NTN5: (cancer enriched, 4.3 nTPM)
- NXF3: (cancer enhanced, 9.4 nTPM)
- ODAD2: (cancer enhanced, 7.1 nTPM)
- OLFML2B (olfactomedin like 2B): (cancer enhanced, 41.3 nTPM)
- OLIG2: (cancer enhanced, 3.5 nTPM)
- OSR1 (odd-skipped related transcription factor 1): (cancer enhanced, 9.2 nTPM)
- PAMR1: (cancer enhanced, 11.3 nTPM)
- PAX3: (cancer enhanced, 8.3 nTPM)
- PAX8: (group enriched, 61.2 nTPM)
- PCDHGA12: (cancer enhanced, 5.8 nTPM)
- PCOLCE: (cancer enhanced, 172.1 nTPM)
- PDLIM3: (cancer enhanced, 27.5 nTPM)
- PERCC1: (cancer enhanced, 6.3 nTPM)
- PGF: (cancer enhanced, 41.1 nTPM)
- PGM5 (phosphoglucomutase 5): (cancer enhanced, 8.1 nTPM)
- PI15: (group enriched, 118.3 nTPM)
- PIPOX: (cancer enhanced, 11.1 nTPM)
- PITX3: (cancer enriched, 13.7 nTPM)
- PKNOX2: (group enriched, 10.0 nTPM)
- PNLDC1: (cancer enhanced, 2.0 nTPM)
- PODN: (cancer enhanced, 3.2 nTPM)
- POU4F1: (cancer enhanced, 10.0 nTPM)
- PPP1R1C: (group enriched, 11.3 nTPM)
- PPP4R3C (protein phosphatase 4 regulatory subunit 3C): (cancer enhanced, 1.3 nTPM)
- PRDM12: (cancer enriched, 10.8 nTPM)
- PRPH2: (cancer enhanced, 1.5 nTPM)
- PRR32: (cancer enhanced, 1.2 nTPM)
- PSG2: (cancer enhanced, 9.1 nTPM)
- PSG6: (cancer enhanced, 9.6 nTPM)
- PTPRT: (cancer enhanced, 2.3 nTPM)
- PTX3: (cancer enhanced, 203.9 nTPM)
- PXDN: (cancer enhanced, 181.8 nTPM)
- RAPSN: (cancer enriched, 37.3 nTPM)
- RBFOX1: (cancer enhanced, 3.9 nTPM)
- RCN3: (cancer enhanced, 142.8 nTPM)
- RERGL: (cancer enhanced, 3.2 nTPM)
- RFX8: (cancer enhanced, 3.9 nTPM)
- RGMA: (cancer enhanced, 10.4 nTPM)
- ROBO4: (cancer enhanced, 3.7 nTPM)
- RXFP2: (cancer enhanced, 1.0 nTPM)
- SBK2: (cancer enhanced, 10.6 nTPM)
- SCARA5: (group enriched, 17.0 nTPM)
- SCN4A: (cancer enhanced, 6.5 nTPM)
- SCN5A (sodium voltage-gated channel alpha subunit 5): (cancer enhanced, 4.2 nTPM)
- SCNN1B: (group enriched, 36.5 nTPM)
- SCYGR4: (cancer enriched, 1.2 nTPM)
- SEMA3D: (cancer enhanced, 55.3 nTPM)
- SFTPC: (group enriched, 1.5 nTPM)
- SGCA: (cancer enriched, 23.1 nTPM)
- SHC4: (group enriched, 11.0 nTPM)
- SHISA3: (cancer enhanced, 19.7 nTPM)
- SIX2: (cancer enhanced, 19.2 nTPM)
- SLC24A4: (group enriched, 4.4 nTPM)
- SLC30A8: (cancer enhanced, 16.7 nTPM)
- SLC38A4: (cancer enhanced, 8.8 nTPM)
- SMPX (small muscle protein X-linked): (group enriched, 17.9 nTPM)
- SMYD1: (cancer enriched, 2.2 nTPM)
- SORCS1 (sortilin related VPS10 domain containing receptor 1): (cancer enhanced, 11.8 nTPM)
- SOX8: (group enriched, 29.1 nTPM)
- SPAAR: (cancer enhanced, 4.1 nTPM)
- SPACA5: (cancer enriched, 1.7 nTPM)
- SPANXA1: (cancer enhanced, 17.4 nTPM)
- SPANXA2: (cancer enhanced, 264.1 nTPM)
- SPANXB1: (cancer enhanced, 61.8 nTPM)
- SPANXC: (cancer enhanced, 18.0 nTPM)
- SPANXD: (group enriched, 26.3 nTPM)
- SRL (sarcalumenin): (group enriched, 2.6 nTPM)
- STAC3: (cancer enriched, 168.2 nTPM)
- STATH: (cancer enriched, 2.3 nTPM)
- SULF1: (cancer enhanced, 43.8 nTPM)
- SYNDIG1: (cancer enhanced, 6.6 nTPM)
- SYNPO2L: (cancer enhanced, 2.8 nTPM)
- SYPL2: (cancer enhanced, 3.1 nTPM)
- TACR3: (cancer enriched, 2.9 nTPM)
- TBX15: (cancer enhanced, 11.8 nTPM)
- TCEAL7: (group enriched, 16.5 nTPM)
- TECTA: (cancer enriched, 3.3 nTPM)
- TFDP3: (group enriched, 1.0 nTPM)
- TIE1 (tyrosine kinase with immunoglobulin like and EGF like domains 1): (group enriched, 23.2 nTPM)
- TMEM132C: (group enriched, 3.4 nTPM)
- TMEM132E: (cancer enhanced, 3.9 nTPM)
- TMEM204: (cancer enhanced, 7.4 nTPM)
- TMEM213: (group enriched, 1.4 nTPM)
- TMEM233: (group enriched, 5.7 nTPM)
- TNNC2: (group enriched, 21.5 nTPM)
- TNNI1: (cancer enriched, 171.9 nTPM)
- TNNT2: (group enriched, 110.6 nTPM)
- TRAJ49: (group enriched, 3.8 nTPM)
- TRBV20OR9-2: (cancer enriched, 48.0 nTPM)
- TRBV9: (cancer enhanced, 1.0 nTPM)
- TRIM72: (cancer enhanced, 8.9 nTPM)
- TSHZ3: (cancer enhanced, 13.6 nTPM)
- TTN: (cancer enhanced, 3.4 nTPM)
- TWIST2: (cancer enhanced, 12.0 nTPM)
- UGT3A1: (group enriched, 1.4 nTPM)
- UNC45B: (cancer enriched, 1.7 nTPM)
- USP26: (cancer enhanced, 1.0 nTPM)
- VASH2: (cancer enhanced, 17.7 nTPM)
- VGLL2: (group enriched, 10.2 nTPM)
- VGLL3: (cancer enhanced, 59.0 nTPM)
- WSCD1: (cancer enhanced, 24.7 nTPM)
- XCL2: (cancer enriched, 7.3 nTPM)
